microRNA set: positive regulation of mast cell apoptotic process (GO:0033027)
Species: Mus musculus
Database: miEAA, GO Annotations indirect mature

microRNAs (13):
mmu-miR-103-3p, mmu-miR-128-3p, mmu-miR-137-3p, mmu-miR-149-5p, mmu-miR-15a-5p, mmu-miR-17-5p, mmu-miR-223-3p, mmu-miR-24-3p, mmu-miR-301b-3p, mmu-miR-34b-5p, mmu-miR-541-5p, mmu-miR-758-3p, mmu-miR-9-5p
